Structure: RP2sib neuron
Species: Drosophila melanogaster
Database: Alliance of Genome Resources curated wild-type expression
Description: Neuron developing from GMC4-2a, the first born ganglion mother cell differentiating from neuroblast NB4-2 (Bhat et al., 1995). Its ultimate fate is unknown, but can be distinguished from its sibling motor neuron, RP2 (FBbt:00001453), by lower expression of markers such as the membrane protein recognized by monoclonal antibody 22C10, eve (FBgn0000606), or ftz (FBgn0001077).
Identifier: FBbt:00001454
Synonyms: 4-2a2; RP2/sib
Parent terms: is a RP neuron; is a NB4-2 lineage neuron; is a larval CNS neuron

Genes expressed here (4):
- eve (even skipped): (embryonic stage 12, immunohistochemistry) PMID:15082547; (embryonic stage 11, RNA in situ) PMID:25336614; 6 more
- ftz (fushi tarazu): (embryonic stage 16, in situ reporter) PMID:20040486; (embryonic stage 15, in situ reporter) PMID:20040486
- Hey (Hairy/E(spl)-related with YRPW motif): (embryonic stage 11, immunohistochemistry) PMID:20040486
- jumu (jumeau): (embryonic stage 12, immunohistochemistry) PMID:10887088
